Organism: Xenopus laevis
Source: Alliance of Genome Resources disease annotations
Evidence codes: IEA electronic annotation

Associated genes (1):
- trio.L (trio Rho guanine nucleotide exchange factor L homeolog): implicated via orthology, IEA based on TRIO (Hsa)

Disease: autosomal dominant intellectual developmental disorder 44
An autosomal dominant intellectual developmental disorder that has material basis in an autosomal dominant mutation of the TRIO gene on chromosome 5p15.2.
Identifier: DOID:0070074
Synonyms: autosomal dominant intellectual developmental disorder 44 with microcephaly; autosomal dominant mental retardation 44; autosomal dominant non-syndromic intellectual disability 44; Mercer-Ba syndrome; MICROGNATHIA-RECURRENT INFECTIONS-BEHAVIORAL ABNORMALITIES-MILD INTELLECTUAL DISABILITY SYNDROME; MRD44
Parent terms: is a autosomal dominant intellectual developmental disorder
